# regulation of lipid catabolic process

Organism: Bos taurus
Source: Gene Ontology annotations
Aspect: biological process
Evidence codes: IBA biological aspect of ancestor; IEA electronic annotation; ISS sequence or structural similarity

Any process that modulates the frequency, rate, or extent of the chemical reactions and pathways resulting in the breakdown of lipids.

Genes annotated directly (1):
- RARRES2 (retinoic acid receptor responder 2): involved in, IEA; ISS; IBA

Further genes annotated to more specific terms (40):
- ABCB11 (ATP binding cassette subfamily B member 11)
- ABCD2 (ATP binding cassette subfamily D member 2)
- ABHD5 (abhydrolase domain containing 5, lysophosphatidic acid acyltransferase)
- ADRA2A (adrenoceptor alpha 2A)
- ADRB3 (adrenoceptor beta 3)
- AKT1 (AKT serine/threonine kinase 1)
- ALK (ALK receptor tyrosine kinase)
- APOA2 (apolipoprotein A2)
- APOA4 (apolipoprotein A4)
- APOA5 (apolipoprotein A5)
- APOC2 (apolipoprotein C2)
- APOC3 (apolipoprotein C3)
- BSCL2 (BSCL2 lipid droplet biogenesis associated, seipin)
- CIDEA (cell death inducing DFFA like effector a)
- CIDEC (cell death inducing DFFA like effector c)
- DAGLB (diacylglycerol lipase beta)
- ENPP7 (ectonucleotide pyrophosphatase/phosphodiesterase 7)
- ETFBKMT (electron transfer flavoprotein subunit beta lysine methyltransferase)
- GH1 (growth hormone 1)
- GPLD1 (glycosylphosphatidylinositol specific phospholipase D1)
- HPGD (15-hydroxyprostaglandin dehydrogenase)
- IL1B (interleukin 1 beta)
- INS (insulin)
- IRS1 (insulin receptor substrate 1)
- IRS2 (insulin receptor substrate 2)
- LDLR (low density lipoprotein receptor)
- LONP2 (lon peptidase 2, peroxisomal)
- MTLN (mitoregulin)
- PAK4 (p21 (RAC1) activated kinase 4)
- PDE3B (phosphodiesterase 3B)
- PLIN5 (perilipin 5)
- PNPLA2 (patatin like phospholipase domain containing 2)
- PRKACA (protein kinase cAMP-activated catalytic subunit alpha)
- PRKCD (protein kinase C delta)
- RETN (resistin)
- SCARB1 (scavenger receptor class B member 1)
- SCT (secretin)
- SORL1 (sortilin related receptor 1)
- TWIST1 (twist family bHLH transcription factor 1)
- TYSND1 (trypsin like peroxisomal matrix peptidase 1)

Identifier: GO:0050994
Synonyms: regulation of lipid breakdown; regulation of lipid catabolism; regulation of lipid degradation
Parent terms: is a regulation of catabolic process; is a regulation of lipid metabolic process
Regulates: regulates lipid catabolic process
Child terms with annotated genes: regulation of triglyceride catabolic process (12); regulation of fatty acid beta-oxidation (11); negative regulation of lipid catabolic process (16); positive regulation of lipid catabolic process (20); regulation of phospholipid catabolic process (4); regulation of prostaglandin catabolic process (1); regulation of glucosylceramide catabolic process (1)
